GO term: cluster of actin-based cell projections
Species: Mus musculus
Database: Gene Ontology annotations
Description: A cell part consisting of multiple, closely packed actin-based cell projections.
Identifier: GO:0098862
Parent terms: is a cellular anatomical structure
Child terms with annotated genes: brush border (153); stereocilium bundle (85)
Aspect: cellular component
Evidence codes: IEA electronic annotation

Genes annotated directly (2):
- Myo1h (myosin 1H): located in, IEA
- Espn (espin): located in, IEA

Further genes annotated to more specific terms (227):
Abcc2 Abcg2 Abcg3 Ace Ace2 Actb Actn1 Actn3 Actr3 Adcy6 Add3 Adgrv1 Akp3 Amn Ankrd24 Anks4b Anpep Aqp1 Aqp7 Aqp8 Atp6v0a4 Atp7a Atp8b1 B4galt1 Bbs2
Ca4 Calb1 Calb2 Capza1 Capza2 Capzb Cd36 Cdc14a Cdh23 Cdhr2 Cdhr5 Ceacam16 Cgn Cib2 Clic5 Clrn1 Clrn2 Cltrn Coro1a Coro2a Cubn Cybrd1 Dab1 Dcdc2a Dcxr
Ddi2 Ddr1 Diaph1 Diaph3 Dnm1l Dock4 Drd5 Elmod3 Enpep Eps8 Eps8l1 Eps8l2 Espnl Ezr Fchsd2 Flii Flna Flnb Folr1 Fscn2 Gipc1 Gna12 Gna13 Grxcr1 Grxcr2
Havcr1 Homer2 Hsp90aa1 Hsp90ab1 Ido1 Ift20 Ift88 Itln1 Itpr3 Kcnk1 Kncn Kptn Lct Lctl Lhfpl5 Lima1 Loxhd1 Lrp2 Mcoln3 Minar2 Mkks Mme Morn4 Mpp1 Mttp
Muc17 Myh10 Myh11 Myh14 Myh9 Myl12b Myl6 Myo15a Myo15b Myo18a Myo1a Myo1b Myo1c Myo1d Myo1e Myo3a Myo3b Myo5b Myo6 Myo7a Myo7b Nherf1 Nherf2 Nherf4 Npc1l1
Nppa Ocm Osbpl2 Pafah1b1 Pcdh15 Pcmt1 Pdzd7 Pdzk1 Pemt Pex19 Piezo1 Piezo2 Pik3cb Pjvk Pkhd1l1 Plb1 Pld2 Plec Pls1 Pls3 Prkcb Prkci Prom1 Ptger3 Pth1r
Ptprq Pvalb Rac1 Ralgds Rapgef3 Rapgef4 Rdx Rgs19 Rhoc Ripor2 Rsph9 Scart1 Scart2 Scin Shank2 Sis Slc11a2 Slc15a1 Slc17a3 Slc17a4 Slc19a1 Slc20a2 Slc22a12 Slc22a21 Slc22a5
Slc23a1 Slc26a3 Slc26a4 Slc26a6 Slc27a4 Slc28a1 Slc28a2 Slc28a3 Slc2a2 Slc34a1 Slc34a2 Slc34a3 Slc38a2 Slc3a1 Slc46a1 Slc4a7 Slc5a1 Slc5a2 Slc5a6 Slc5a8 Slc60a2c Slc6a14 Slc6a18 Slc6a19 Slc6a20b
Slc75a1 Slc7a11 Slc7a9 Slc9a2 Slc9a3 Slco1a5 Snx5 Soat2 Strc Stx4a Tiam1 Tmc1 Tmc2 Tprn Treh Triobp Trpa1 Trpm6 Tspear Twf2 Ush1c Ush2a Vcl Vezt Vil1
Whrn Zswim6
